# ZNF658 (zinc finger protein 658)

Organism: Homo sapiens
Source: ChEA3, Enrichr query co-occurrence library
Content: the 300 genes that most often appear with the factor in gene lists submitted for enrichment analysis

Co-occurring genes (299):
EGR1, FOS, BHLHE40, PCDHB16, ARRDC3, CPA4, FGFR1, PTGS2, NCOA3, CXCL10, FMO4, TCF7L2, CYP1B1, GBP2, LGALSL, DLEC1, COLEC11, TOX2, VSIG2, CADPS2, HHAT, ARRDC4, CYP21A2, KLF4, CXCL8,
RGS18, BCHE, ZNF91, TXNIP, PIGU, BCL11A, IFIT1, PXDN, ARHGAP42, FOSB, AURKB, CCL2, EGR3, ANXA1, DDIT4, ABCB1, HOOK1, COL1A1, SGK1, DDX60, CENPE, CNTNAP3, NFKBIZ, DUSP5, FLRT3,
CD36, SLC46A3, DUSP6, SMIM29, HSPB1, MLF2, RGS2, SYNE3, METAP2, SERPINB8, GBP3, PSD3, XK, IFIT3, C1R, HECA, MOCOS, TNFAIP3, SSBP2, MYC, CCN2, SERPINB2, TNFSF10, DPYSL2, C3,
SERTAD4, ALDH1A1, ZNF302, THBS1, ABCG2, PROS1, LCOR, IFI44L, ID1, DBT, CORO2A, ARID5B, VCAN, AKR1C3, SLC7A11, IFI44, CES1, OXR1, ZNF268, AHNAK2, NEXN, SLC44A5, SYTL2, CFAP263, ATRX,
CHD6, S100A8, LPAR1, ID3, ZNF112, VIPR1, KIF11, TP53INP2, IFI6, LRIG1, FN1, CCN1, CCDC146, ADAM12, LGALS12, ADAMTS1, ATF3, NR4A2, FZD9, EGR2, EGFR, GATD3, CTDSP2, JUNB, KIF14,
HMOX1, EEA1, PRKG1, BMP2, DST, SLC2A3, CPAMD8, ZDHHC11, PLK2, KLHL24, PDGFC, JUN, KIT, ZBTB16, SACS, DUSP12, ZNF404, HNRNPU, ABCA1, SOX9, CFH, OSBPL6, ANKRD36, ARID4A, ROBO2,
ADRB2, MAMDC2, ZNF616, SLC47A1, MACROD2, NEGR1, PTX3, TENT5C, PLAG1, ADM, FZD2, EGLN3, AMIGO2, CEBPD, CLDN1, DMXL1, PLPPR3, COL5A2, HMCN1, LRP1B, COMMD8, CSRNP1, PAEP, INTU, SERPINI1,
DPP4, PRKACB, H2BC21, RAD54B, SEMA3C, SLIT2, GPAT3, CHD9, TSC22D3, SHPRH, CSTB, SOCS2, ENC1, KLF5, MATN2, RCAN2, ZNF680, CREBRF, MT1X, COL3A1, CXCL1, CXCL12, FGFR2, RHOU, XAF1,
SLITRK6, POLK, CRYBG3, ZNF514, TRAK2, CAVIN2, PGAP1, ZFP37, KLK6, CFD, ZFP3, RRM2B, CELSR1, NRIP1, ABLIM1, OAS1, VLDLR, CDH19, GATA3, HOOK2, TNNT1, PRSS23, PGPEP1, FIGNL1, ZBTB20,
VGLL3, NEURL1B, ZNF420, ZNF521, ZNF43, DENND1B, PBX1, LAMC2, CNTN1, CLGN, ZNF711, ITGB8, H1-0, TMEM45A, NEURL1, FASN, SAMD9, SOCS3, DEPDC7, MRTFA, BCL2L11, S100A9, DHRS3, SAMD9L, ATM,
EOMES, TRPS1, IER3, TP53INP1, ZNF83, ALDH1A3, FAM167A, EPHA4, GRB14, TET2, CCNG2, CHST15, ERI2, ACSL1, CADM1, CITED2, KCNJ2, AHR, EDIL3, MEF2C, ITGA2, BMP4, CLU, ROBO1, SLC22A3,
SLC15A3, DTX4, ZBED8, POLI, PDPK1, NUF2, IRS1, EYA2, MAFB, PRKCSH, CA2, DHX8, DET1, NR3C2, GPT2, CSPG4, TOP2A, H2AC6, WNT5A, CDH6, VPS13A, BLNK, ZNF184, MATCAP2
